Organism: Homo sapiens
Source: ChEA3 tissue library, brain
Content: genes co-expressed with the factor in samples of this tissue

Co-expressed genes (300):
LGALS1, TCIRG1, NIBAN2, CSPG4, TGFB1, S100A6, COL6A2, COL7A1, PDGFRB, HGF, FOXL1, ITGA3, EHD2, STEAP3, IGFBP6, MMP2, TBX18, ITGA5, CAVIN3, COL6A1, COPZ2, FXYD5, NT5E, MVP, EHBP1L1,
CAPN2, MT2A, SEC61A1, EFEMP2, ARHGDIA, ECE1, PIEZO1, COL6A3, ECM1, SH2B3, LOXL1, PCOLCE, SMTN, P4HB, SRPX, HOXD11, LOXL2, FURIN, SEMA7A, KRTAP1-5, FAM20C, TLN1, EMP1, FBN1, TGFBR2,
SSC5D, BDKRB2, PTGER2, APCDD1L, TMPRSS15, NRP1, CAV1, ANKRD52, PLP2, NID2, S100A16, ACTN4, CHPF2, PLOD1, RHOC, IRAK1, MSN, PKM, DDR2, ITGB1, CTSD, CLIC4, ITGB3, SERPINA6, CALR,
MYOF, TAGLN2, TIMP1, SLC4A2, PRKCSH, ASPH, BSG, AOX1, FN1, VIM, IGFBP7, IGFBP4, GGT8P, RP11-415I12.2, SPOCD1, AC073621.2, LASP1, GANAB, CAVIN1, PLEC, TSSK5P, TBX20, MXRA7, RAC2, C1orf94,
FKBP10, LTBP3, UCN2, TIMP2, EMP3, MLPH, HLA-A, RAB1B, ANXA1, ENG, CD151, CD68, LRP1, HTRA1, NACC1, HCG4P7, MT1L, WNT5A, HTR7, TPM4, SBNO2, KRT79, CAPNS1, GFPT2, EIF4G1,
CYBA, MMP14, AKT1, CD248, COL1A2, AC004231.7, NOMO1, ZYX, LAMP1, TPD52L2, ADAMTS14, CD109, COL5A3, HDLBP, COL13A1, RRBP1, S100A11, TMCO4, RAB5C, FOSL1, P4HA2, RP11-350J20.9, CAPN1, TFE3, ACADVL,
HLA-DRB5, SHC1, AHNAK2, ANPEP, MYH9, WDR1, TEKTIP1, LIMK1, TSLP, TRAM2, S100A10, ISY1-RAB43, DLC1, CAPG, STC1, SQOR, SQSTM1, SEPTIN9, PLAU, CPNE7, COL5A2, ABLIM3, PLOD2, LMF2, ARFGAP1,
PADI3, RUSF1, ADAMTSL1, LAMC1, PRRX1, TRGV7, FLNC, PPP6R1, QSOX1, IGKV1OR-2, GRN, LAMB1, PPIB, COL16A1, AP2M1, ABHD2, ZP1, SEMA3C, MAN1B1, SERPINE1, AHR, PDIA3, HOXD13, SLC12A4, RRAS,
RIN1, CAP1, ADGRE5, PNPLA6, IL24, C1QTNF1, B2M, CHPF, CD163L1, HLA-C, SELENON, PLOD3, COXFA4L2, NUCB1, CNOT12, SLC5A7, ADGRF4, HEXB, BMP1, YKT6, ERGIC1, COL5A1, TRPA1, ADGRA2, SERPINE2,
FLNA, RAVER1, LAMB2, CTB-60B18.22, ANXA6, TMEM259, INF2, NDST1, PYGB, NFE2L1, GJD3, FOXS1, CCRL2, ADM, MT1E, PLXND1, KCNN4, KRT34, EMILIN1, ESYT2, CTSA, BHLHE40, NCOR2, TMEM158, ALDH1A3,
INTS1, ANAPC2, PACS1, SCAF1, SFXN3, COPG1, LRRC59, MYO9B, MYO1C, TRIM47, FASTK, TICAM1, ITPR3, MAST2, SND1, MTPN, G6PD, CTSB, CALU, HK1, SNAI2, SRGN, TNFRSF21, KANK2, ARHGEF1,
SYDE1, PXN, ERF, CLPTM1, AQP9, USP5, KDELR3, GALNT2, ARSI, SCARA3, NOMO2, KIRREL1, GREM1, DRAP1, OGFR, HOXD10, DNASE1L1, CPT1A, SPSB1, MAZ, SPARC, ANGPTL4, PRRC2A, TRPV2, RCN3

Transcription factor: TBX2 (T-box transcription factor 2)
